calcium ion binding (GO:0005509)
Caenorhabditis elegans, WormEnrichr library GO Molecular Function 2018

Set type: genes annotated to a Gene Ontology molecular function

Genes (44):
- C56C10.9 (45 kDa calcium-binding protein)
- cal-1 (Calmodulin-like protein;EF-hand domain-containing protein)
- tax-6 (Serine/threonine-protein phosphatase 2B catalytic subunit)
- unc-31 (Calcium-dependent secretion activator)
- tct-1 (Translationally-controlled tumor protein homolog)
- cnx-1 (Calnexin)
- ccdc-47 (PAT complex subunit CCDC47)
- E02A10.3 (EF-hand domain-containing protein)
- calu-2 (EF-hand domain-containing protein)
- R08D7.5 (putative calcium-binding protein R08D7.5)
- K03A1.4 (EF-hand domain-containing protein)
- snt-6 (C2 domain-containing protein)
- snt-5 (C2 domain-containing protein)
- snt-4 (C2 domain-containing protein)
- cal-8 (EF-hand domain-containing protein)
- tnt-4 (Troponin T, skeletal muscle)
- pat-10 (EF-hand domain-containing protein)
- tnt-3 (TropoNin T;Troponin T)
- calu-1 (EF-hand domain-containing protein;Reticulocalbin-3)
- itr-1 (Inositol 1,4,5-trisphosphate receptor itr-1)
- cal-4 (EF-hand domain-containing protein)
- csq-1 (Calsequestrin)
- mctp-1 (C2 domain-containing protein)
- tnc-2 (Troponin C)
- ost-1 (Kazal-like domain-containing protein;SPARC)
- snt-1 (C2 domain-containing protein;Synaptotagmin-1)
- B0563.7 (putative calcium-binding protein B0563.7)
- crt-1 (Calreticulin)
- unc-68 (Ryanodine receptor)
- cnb-1 (EF-hand domain-containing protein;Protein phosphatase 2B regulatory subunit cnb-1)
- mup-2 (Troponin T)
- F43C9.2 (Calmodulin;EF-hand domain-containing protein)
- tnt-2 (Troponin T)
- cal-3 (EF-hand domain-containing protein)
- cal-5 (EF-hand domain-containing protein)
- snt-7 (C2 domain-containing protein)
- cal-2 (EF-hand domain-containing protein)
- cex-2 (Calexcitin-2)
- esyt-2 (C2 domain-containing protein)
- stim-1 (Stromal interaction molecule 1)
- cmd-1 (Calmodulin;EF-hand domain-containing protein)
- snt-3 (C2 domain-containing protein)
- cex-1 (Calexcitin-1)
- snt-2 (Synaptotagmin 2)
